Organism: Homo sapiens
Source: Enrichr library Rummagene transcription factors
Set type: gene sets mined from supplementary tables of open-access papers
Resource: https://rummagene.com/

Genes (95):
ABL2, ACSS2, ADAM8, AHNAK, AIMP2, AKAP12, ANAPC1, ANGEL1, ATP2B4, BEND3, BID, BMAL1, BMAL2, CCDC86, CCNG2, CDCA8, CDK2, CGN, COL1A1, COL5A1, COL8A2, CYTH2, DAB2, DDX18, DHODH,
DUOX1, DUSP2, EEF2KMT, EMP1, FAM168A, FAM86B1, FAM86B2, FARSA, FCHSD1, FGD6, FGF11, FGFBP1, FLAD1, GEMIN5, GOLGA2, GPRC5A, HK2, HSPD1, IMP4, IPO4, IRF9, KHNYN, KICS2, LSG1, LTBP2,
MKNK1, MTMR11, MYBBP1A, NDE1, NFKB2, NLE1, NLRP1, NOLC1, NOP2, NRP1, NUCLEOLIN, OSBP2, PA2G4, PAICS, PDLIM7, PDP1, PFKM, PLD6, PLEC, PLEKHG2, RNF213, RUNX1, SCFD2, SLC12A8, SLC19A1,
SLC6A15, SLC6A8, SLITRK6, SMTN, SMURF1, SORD, SPTAN1, TAF4B, TCOF1, TGM2, TNFAIP2, TTLL12, UBIAD1, UTP14A, UTP14C, UTP20, UTP25, WDR12, WSB1, XPO5

Set: PMC10313934-mmc4.xlsx-BILD MYC ONCOGENIC SIGNATURE-Symbol MYC
Study: PMC10313934
